Organism: Macaca mulatta
Source: Gene Ontology annotations
Aspect: molecular function
Evidence codes: IEA electronic annotation

Genes annotated directly (1):
- BMP10 (bone morphogenetic protein 10): enables, IEA

Further genes annotated to more specific terms (20):
BMP3, NODAL, SMAD7, BMP5, BMP4, INHBA, RSPO2, SMURF1, CFC1, SRC, CRIPTO, BMP6, SCUBE3, MAGI2, CDH5, PYCARD, BMP2, FKBP1A, BMP7, SMAD6

GO term: receptor serine/threonine kinase binding
Binding to a receptor that possesses protein serine/threonine kinase activity.
Identifier: GO:0033612
Parent terms: is a signaling receptor binding
Child terms with annotated genes: transmembrane receptor protein serine/threonine kinase binding (20)
